Organism: Homo sapiens
Source: Gene Ontology annotations
Aspect: molecular function
Evidence codes: IPI physical interaction

Genes annotated directly (1):
- FEM1A (fem-1 homolog A): enables, IPI with PTGER4 PMID:16424369

GO term: EP4 subtype prostaglandin E2 receptor binding
Binding to an EP4 subtype prostaglandin E2 receptor.
Identifier: GO:0031867
Synonyms: prostanoid EP4 receptor binding
Parent terms: is a prostanoid receptor binding
